Organism: Homo sapiens
Source: DisGeNET, curated associations
Class: Disease or Syndrome

Associated genes (6):
- VHL (von Hippel-Lindau tumor suppressor): score 0.41; GENOMICS_ENGLAND; 1 papers
- MGP (matrix Gla protein): score 0.31; CTD; 1 papers
- TIMP1 (TIMP metallopeptidase inhibitor 1): score 0.31; CTD; 1 papers
- DPT (dermatopontin): score 0.30; CTD; 1 papers
- TNC (tenascin C): score 0.30; CTD; 1 papers
- KCNN3 (potassium calcium-activated channel subfamily N member 3): score 0.30; GENOMICS_ENGLAND; 1 papers

Disease: Varicosity
UMLS: C0042345
